NR1I3 (nuclear receptor subfamily 1 group I member 3)
Homo sapiens, ChEA3 tissue library, osteoblast

Content: genes co-expressed with the factor in samples of this tissue

Co-expressed genes (300):
GOLGA6L22, SRRM4, OTOP3, AC105443.2, AC113618.2, AC134915.1, BMI1P1, CABP2, CH17-223I5.1, CT45A2, CT45A8, CTD-2343P13.1, ELL2P2, IGKV2-18, KRT8P30, KRTAP9-2, OBP2B, OR10AK1P, OR2B4P, OR2G1P, OR3A4P, OR4K16P, OR7G2, OR9G3P, PHOX2B,
POLR2LP1, RP11-19N8.6, RP11-419L9.1, RP11-5A11.1, RP11-75N20.2, RP4-800O15.3, RP6-29D12.2, SETP15, SPATA16, TRIM51EP, UBQLN1P1, ZNF70P1, ABC7-481722F1.1, ABC9-43961700F1.1, AC000111.4, AC004006.2, AC005034.2, AC005255.6, AC005626.3, AC007136.1, AC007568.1, AC009965.1, AC010095.6, AC010518.3, AC011233.2,
AC011513.3, AC011515.2, AC012497.2, AC016561.1, AC018693.5, AC068831.12, AC073143.1, AC073464.6, AC078899.4, AC078974.2, AC079776.6, AC087499.9, AC090955.5, AC092570.1, AC092646.1, AC093698.4, AC103563.7, AC104306.4, AC104389.32, AC104698.2, AC104843.4, AC114755.2, AC114973.1, AC117947.1, AC130464.1,
AC136352.1, AC136616.2, AC144838.3, ACTR3BP3, ADAM6, AF003529.2, AF146191.8, AF238378.7, AFM, AGGF1P4, AGGF1P7, AL133247.3, AL591704.7, AL591704.9, ANKRD26P2, AP000350.7, AP000351.4, AP000358.5, AP000563.2, AP000641.1, AP000648.6, AP003385.2, APOBEC1, APOBEC3AP1, ARHGAP42P3,
ARL2BPP1, ARL2BPP5, ARL2BPP7, ATP5MC1P1, ATP8A2P1, ACNATP, BCAS2P3, BIRC8, BMP15, BNIP3P31, BSPH1, BTF3P15, C1QBPP1, C1QL1P1, C2orf69P4, CARTPT, CATSPER4, CCNB1IP1P2, CCT4P1, CD24P2, CEACAM4, CEACAMP3, CH17-118O6.4, CH17-219N22.1, CH17-60O17.5,
CH507-236L23.4, CHEK2P3, CHMP1AP1, CLEC6A, CLRN2, CMB9-14B22.1, CNOT7P2, CRIP1P4, CRYGC, CTA-150C2.20, CTAG1B, CTB-23I7.2, CTB-31C7.3, CTB-95B16.1, CTBP2P1, CTC-360J11.6, CTC-447K7.1, CTC-457E21.7, CTC-499B15.1, CTD-2014N11.2, CTD-2017D15.1, CTD-2117L12.3, CTD-2144E22.11, CTD-2151A2.3, CTD-2267G17.2,
CTD-2324A24.2, CTD-2355J17.2, CTD-3020H12.3, CTHRC1P1, CUL4AP1, CXorf51A, CYB5AP5, CYCSP44, CYP2AC1P, CYP2C58P, CYP4F10P, CYP4F36P, DEFA4, DEFB121, DPPA5P4, DUSP21, DUX4L8, DUXAP2, DYNLL1P5, EIF5P2, ELK2AP, ELL2P3, EXOGP1, FABP3P2, FAM166AP7,
FCF1P6, FGF3, FGFR3P5, FGFR3P6, FOXR2, FSHB, FTH1P14, FTLP13, FXYD6P2, GAPDHP26, GDF2, GEMIN8P2, GHC-1077H7.2, GP9, MAS1LP2, GS1-164F24.1, GS1-383H3.6, GS1-388B5.4, GS1-388B5.6, GS1-466O4.2, GSTA12P, GU182343.1, GU182353.1, GZMOP, HBBP1,
HIGD1AP10, HIGD1AP15, HIGD1AP3, HINT2P1, H2BC1, H2BC2P, H4C7, HMGB1P15, HMGB1P32, HMGB1P45, HMGB3P19, HMGB3P27, HMGN2P21, HNRNPMP2, HOMER2P2, HSPA8P17, HSPE1P23, HSPE1P24, IFNA6, IFNL2, IGHEP1, IGHV1-24, IGHV1OR15-3, IGHV3-13, IGHV3-20,
IGHV3-33-2, IGHV3-36, IGHV3-53, IGHV3-71, IGHV4-4, IGHV4-61, IGHV6-1, IGHV7-27, IGHVII-1-1, IGHVII-33-1, IGHVII-44-2, IGHVII-60-1, IGHVII-78-1, IGHVIII-2-1, IGHVIII-25-1, IGHVIII-67-3, IGKV1D-16, IGKV1D-32, IGKV1OR2-118, IGKV2-19, IGKV2-30, IGKV2-38, IGKV2D-23, IGKV2D-29, IGKV2OR2-2,
IGKV2OR2-7, IGKV2OR2-7D, IGKV2OR2-8, IGKV2OR22-4, IGKV3-31, IGKV3D-11, IGKV3D-25, IGKV3OR2-5, IGKV5-2, IGKV6D-41, IGLC5, IGLJ5, IGLV1-40, IGLV2-11, IGLV2-18, IGLV3-12, IGLV3-13, IGLV3-2, IGLV3-24, IGLV3-30, IGLV3-31, IGLV3-9, IGLV7-35, IGLV7-43, IGLVI-20,
IGLVIV-64, IGLVVI-25-1, JKAMPP1, KB-1247B1.1, KB-288A10.17, KRT128P, KRT8P37, KRTAP10-13P, KRTAP12-3, KRTAP19-1, KRTAP21-3, KRTAP24-1, KRTAP3-4P, KRTAP5-14P, KRTAP6-3, KSR1P1, LARP7P4, LCE1A, LCE3E, LDHBP3, LILRP1, LIN28AP2, LIPT1P1, LL0XNC01-177E8.2, LL22NC03-22A12.12
